Organism: Bos taurus
Source: Gene Ontology annotations
Aspect: biological process
Evidence codes: IBA biological aspect of ancestor; IEA electronic annotation; ISS sequence or structural similarity

Genes annotated directly (2):
- TLCD2 (TLC domain containing 2): involved in, IBA; IEA
- RCN3 (reticulocalbin 3): involved in, ISS

Genes annotated directly: involved in, IEA (10):
ABCB11, OSBPL10, ABCA3, LIPG, APOA1, ABCG1, OSBPL9, HNF4A, ABCA1, ANGPTL3

GO term: phospholipid homeostasis
Any process involved in the maintenance of an internal steady state of phospholipid within an organism or cell.
Identifier: GO:0055091
Parent terms: is a lipid homeostasis
